# Pwp2p-containing subcomplex of 90S preribosome

Organism: Canis lupus familiaris
Source: Gene Ontology annotations
Aspect: cellular component
Evidence codes: IBA biological aspect of ancestor; IEA electronic annotation

A protein complex that forms a subcomplex of the 90S preribosome and can interact directly with the 5' External Transcribed Spacer (ETS) of the full length pre-rRNA transcript. In S. cerevisiae, it sediments at 25-30 S and is composed of Pwp2p, Dip2p, Utp21p, Utp13p, Utp18p, and Utp6p.

Genes annotated directly (5):
- PWP2 (PWP2 small subunit processome component): part of, IEA
- WDR36 (WD repeat domain 36): part of, IBA; IEA
- UTP6 (UTP6 small subunit processome component): part of, IEA
- WDR3 (WD repeat domain 3): part of, IBA; IEA
- UTP18 (UTP18 small subunit processome component): part of, IEA

Identifier: GO:0034388
Synonyms: 25-30 S subcomplex of 90S preribosome; UTP-B complex
Parent terms: is a nuclear protein-containing complex; part of nucleolus; part of 90S preribosome
